GO term: histone reader activity
Species: Macaca mulatta
Database: Gene Ontology annotations
Description: A chromatin adaptor activity that brings together a protein and a specific form of histone, either modified by a post-translational modification, or the unmodified form. Histone readers have roles in many processes, including in centromere function or in modulating the accessibility of cis-regulatory regions to the transcription machinery.
Identifier: GO:0140566
Synonyms: histone reader
Parent terms: is a chromatin-protein adaptor activity
Child terms with annotated genes: ubiquitin-modified histone reader activity (6); histone H3 reader activity (70); histone H4 reader activity (14); unmodified histone reader activity (1); histone H1 reader activity (5)
Aspect: molecular function
Evidence codes: IBA biological aspect of ancestor; IEA electronic annotation; ISS sequence or structural similarity

Genes annotated directly (5):
- BRD1 (bromodomain containing 1): enables, IBA; IEA
- BRD3 (bromodomain containing 3): enables, IBA; IEA
- BRD9 (bromodomain containing 9): enables, IBA; IEA
- MDC1 (mediator of DNA damage checkpoint 1): enables, IBA; IEA; ISS
- TAF1 (TATA-box binding protein associated factor 1): enables, IEA | contributes to, IEA

Genes annotated directly: enables, IEA (15):
- SPIN1 (spindlin 1)
- CBX5 (chromobox 5)
- YEATS2 (YEATS domain containing 2)
- TAF1L (TATA-box binding protein associated factor 1 like)
- PHIP (pleckstrin homology domain interacting protein)
- MSL3 (MSL complex subunit 3)
- THAP7 (THAP domain containing 7)
- CHD1L (chromodomain helicase DNA binding protein 1 like)
- MECP2 (methyl-CpG binding protein 2)
- TONSL (tonsoku like, DNA repair protein)
- HDGFL2 (HDGF like 2)
- PIH1D1 (PIH1 domain containing 1)
- ATAD2B (ATPase family AAA domain containing 2B)
- STK38 (serine/threonine kinase 38)
- TP53BP1 (tumor protein p53 binding protein 1)

Genes annotated directly: enables, IBA (13):
- BRD2 (bromodomain containing 2)
- BRD4 (bromodomain containing 4)
- BRD7 (bromodomain containing 7)
- BRDT (bromodomain testis associated)
- BRPF1 (bromodomain and PHD finger containing 1)
- BRPF3 (bromodomain and PHD finger containing 3)
- JADE1 (jade family PHD finger 1)
- JADE2 (jade family PHD finger 2)
- JADE3 (jade family PHD finger 3)
- LOC709083 (protein AF-10)
- MLLT6 (MLLT6, PHD finger containing)
- PHF14 (PHD finger protein 14)
- WDR5 (WD repeat domain 5)

Further genes annotated to more specific terms (74):
- A0A5F8AB41
- A0A5F8ASQ7
- ATRX (ATRX chromatin remodeler)
- CBX1 (chromobox 1)
- CBX2 (chromobox 2)
- CBX3 (chromobox 3)
- CBX4 (chromobox 4)
- CBX8 (chromobox 8)
- CDY (chromodomain protein, Y-linked)
- CDYL (chromodomain Y like)
- CDYL2 (chromodomain Y like 2)
- CHD1 (chromodomain helicase DNA binding protein 1)
- CHD5 (chromodomain helicase DNA binding protein 5)
- CHD8 (chromodomain helicase DNA binding protein 8)
- COX14 (cytochrome c oxidase assembly factor COX14)
- CXXC1 (CXXC finger protein 1)
- DNAJC2 (DnaJ heat shock protein family (Hsp40) member C2)
- DNMT1 (DNA methyltransferase 1)
- DPPA3 (developmental pluripotency associated 3)
- FMR1 (Fragile X messenger ribonucleoprotein 1)
- H1-2 (H1.2 linker histone, cluster member)
- HLTF (helicase like transcription factor)
- ING1 (inhibitor of growth family member 1)
- ING2 (inhibitor of growth family member 2)
- ING3 (inhibitor of growth family member 3)
- ING4 (inhibitor of growth family member 4)
- ING5 (inhibitor of growth family member 5)
- JARID2 (jumonji and AT-rich interaction domain containing 2)
- KDM4A (lysine demethylase 4A)
- KMT2E (lysine methyltransferase 2E (inactive))
- L3MBTL2 (L3MBTL histone methyl-lysine binding protein 2)
- LOC106995435 (testis-specific chromodomain protein Y 2-like)
- LOC695847 (chromobox protein homolog 3-like)
- LOC705611
- LRWD1 (leucine rich repeats and WD repeat domain containing 1)
- MBTD1 (mbt domain containing 1)
- MLLT3 (MLLT3 super elongation complex subunit)
- MORC3 (MORC family CW-type zinc finger 3)
- MORC4 (MORC family CW-type zinc finger 4)
- MPHOSPH8 (M-phase phosphoprotein 8)
- MSH6 (mutS homolog 6)
- NCAPD3 (non-SMC condensin II complex subunit D3)
- NCAPG2 (non-SMC condensin II complex subunit G2)
- PHF1 (PHD finger protein 1)
- PHF13 (PHD finger protein 13)
- PHF19 (PHD finger protein 19)
- PHF2 (PHD finger protein 2)
- PHF8 (PHD finger protein 8)
- PWP1 (PWP1 homolog, endonuclein)
- PWWP2A (PWWP domain containing 2A)
- PYGO1 (pygopus family PHD finger 1)
- RAG2 (recombination activating 2)
- RNF169 (ring finger protein 169)
- SGF29 (SAGA complex associated factor 29)
- SPIN2B (spindlin family member 2B)
- SPIN3 (spindlin family member 3)
- SPIN4 (spindlin family member 4)
- SUV39H1 (SUV39H1 histone lysine methyltransferase)
- SUV39H2 (SUV39H2 histone lysine methyltransferase)
- SUZ12 (SUZ12 polycomb repressive complex 2 subunit)
- TAF3 (TATA-box binding protein associated factor 3)
- TAF7 (TATA-box binding protein associated factor 7)
- TDRD3 (tudor domain containing 3)
- TNRC18 (trinucleotide repeat containing 18)
- TRIM24 (tripartite motif containing 24)
- TTLL12 (tubulin tyrosine ligase like 12)
- UHRF1 (ubiquitin like with PHD and ring finger domains 1)
- UHRF2 (ubiquitin like with PHD and ring finger domains 2)
- UIMC1 (ubiquitin interaction motif containing 1)
- USP15 (ubiquitin specific peptidase 15)
- YEATS4 (YEATS domain containing 4)
- ZCWPW2 (zinc finger CW-type and PWWP domain containing 2)
- ZMYND11 (zinc finger MYND-type containing 11)
- ZMYND8 (zinc finger MYND-type containing 8)
